MAP7 (Homo sapiens): relations recorded in curated interaction databases

MAP7 interacts with ACTL6B (BioGRID) [PMID 33961781]; AJUBA (BioGRID) [PMID 33961781]; ALYREF (IntAct/BioGRID) [PMID 30833792]; ANAPC15 (BioGRID) [PMID 33961781]; ANLN (BioGRID) [PMID 31586073]; APEX1 (BioGRID) [PMID 28986522]; APP (IntAct/BioGRID) [PMID 28514442]; ARHGEF2 (BioGRID) [PMID 29089450]; ASMTL (BioGRID) [PMID 33961781]; B4GALT2 (BioGRID) [PMID 33961781]; BAP1 (BioGRID) [PMID 35446349]; BEND3 (BioGRID) [PMID 33961781]; BMP2K (BioGRID) [PMID 33961781]; BRD8 (BioGRID) [PMID 31753913]; BSND (BioGRID) [PMID 33961781]; CAMK2A (BioGRID) [PMID 33961781]; CAMK2D (IntAct/BioGRID) [PMID 28514442]; CAMSAP2 (BioGRID) [PMID 34079125]; CARNMT1 (IntAct/BioGRID) [PMID 26186194, 28514442, 33961781]; CASC3 (BioGRID) [PMID 33961781]; CBY1 (IntAct/BioGRID) [PMID 27173435]; CCDC22 (BioGRID) [PMID 33961781]; CCDC6 (BioGRID) [PMID 33961781]; CCDC70 (IntAct/BioGRID) [PMID 32296183]; CCL3 (BioGRID) [PMID 33961781].
MAP7 interacts with CCL4 (BioGRID) [PMID 33961781]; CCL4L1 (BioGRID) [PMID 33961781]; CCL4L2 (BioGRID) [PMID 33961781]; CCNDBP1 (IntAct) [PMID 31515488]; CDC5L (IntAct/BioGRID) [PMID 20467437]; CDH23 (BioGRID) [PMID 33961781]; CHMP4B (BioGRID) [PMID 31586073]; CHMP4C (BioGRID) [PMID 31586073]; CHRNA9 (IntAct/BioGRID) [PMID 26186194, 28514442]; CIAO2A (BioGRID) [PMID 33961781]; CIT (BioGRID) [PMID 31586073]; CLEC11A (BioGRID) [PMID 33961781]; CLIP1 (BioGRID) [PMID 34079125]; CLIP4 (IntAct/BioGRID) [PMID 32296183]; CLK1 (BioGRID) [PMID 26167880]; COP1 (BioGRID) [PMID 33961781]; CPOX (BioGRID) [PMID 35831314]; CSE1L (BioGRID) [PMID 33961781]; CTBP2 (BioGRID) [PMID 33961781]; CTDSP2 (IntAct/BioGRID) [PMID 26186194, 28514442]; CTIF (BioGRID) [PMID 33783327]; D2HGDH (BioGRID) [PMID 33961781]; DCTN1 (IntAct/BioGRID) [PMID 26638075, 34079125]; DDRGK1 (BioGRID) [PMID 32807901]; DENND6A (BioGRID) [PMID 34079125].
MAP7 interacts with DHX30 (BioGRID) [PMID 33961781]; DHX9 (BioGRID) [PMID 22863883]; DNAJC13 (BioGRID) [PMID 33961781]; DYRK2 (IntAct) [PMID 32707033]; ECT2 (BioGRID) [PMID 31586073]; EFTUD2 (BioGRID) [PMID 28515276]; EHD1 (BioGRID) [PMID 33961781]; EHD4 (BioGRID) [PMID 33961781]; EHHADH (BioGRID) [PMID 33961781]; ELAVL2 (BioGRID) [PMID 33961781]; EP300 (BioGRID) [PMID 33742100]; ESR1 (IntAct/BioGRID) [PMID 31527615, 33731348]; FAM120A (BioGRID) [PMID 33961781]; FAM167A (BioGRID) [PMID 33961781]; FAM91A1 (BioGRID) [PMID 33961781]; FASTKD2 (BioGRID) [PMID 33961781]; FBLN5 (BioGRID) [PMID 33961781]; FBXL9P (BioGRID) [PMID 33961781]; FBXO11 (BioGRID) [PMID 33961781]; FHL3 (BioGRID) [PMID 33961781]; FMR1 (BioGRID) [PMID 33961781]; FSD2 (BioGRID) [PMID 33961781]; FTL (BioGRID) [PMID 33961781]; FXR2 (BioGRID) [PMID 33961781]; FYTTD1 (BioGRID) [PMID 33961781].
MAP7 interacts with GLDC (BioGRID) [PMID 34244482]; GNPDA2 (BioGRID) [PMID 33961781]; GPRASP2 (BioGRID) [PMID 24778252]; GRHL1 (IntAct) [PMID 35013237]; GRWD1 (BioGRID) [PMID 29991511]; GSK3A (BioGRID) [PMID 36779422]; GSK3B (BioGRID) [PMID 36779422]; H4C1 (BioGRID) [PMID 30804502]; H4C11 (BioGRID) [PMID 30804502]; H4C12 (BioGRID) [PMID 30804502]; H4C13 (BioGRID) [PMID 30804502]; H4C14 (BioGRID) [PMID 30804502]; H4C15 (BioGRID) [PMID 30804502]; H4C16 (BioGRID) [PMID 30804502]; H4C2 (BioGRID) [PMID 30804502]; H4C3 (BioGRID) [PMID 30804502]; H4C4 (BioGRID) [PMID 30804502]; H4C5 (BioGRID) [PMID 30804502]; H4C6 (BioGRID) [PMID 30804502]; H4C8 (BioGRID) [PMID 30804502]; H4C9 (BioGRID) [PMID 30804502]; HDAC6 (BioGRID) [PMID 35676659]; HELZ2 (BioGRID) [PMID 33961781]; HERC2 (BioGRID) [PMID 33961781]; HERC5 (BioGRID) [PMID 33961781].
MAP7 interacts with HEXIM1 (BioGRID) [PMID 29845934]; HNF4A (BIND) [PMID 14988562]; HNRNPC (BioGRID) [PMID 33961781]; IGF2BP2 (BioGRID) [PMID 33961781]; IL17RA (IntAct/BioGRID) [PMID 28514442]; INA (BioGRID) [PMID 33961781]; IPO7 (BioGRID) [PMID 33961781]; IPO8 (BioGRID) [PMID 33961781]; IPO9 (BioGRID) [PMID 33961781]; KBTBD7 (IntAct/BioGRID) [PMID 28514442, 33961781]; KCNE3 (BioGRID) [PMID 33961781]; KIAA0753 (IntAct/BioGRID) [PMID 26638075]; KIF14 (BioGRID) [PMID 31586073]; KIF20A (BioGRID) [PMID 31586073]; KIF2A (BioGRID) [PMID 34079125]; KLF15 (IntAct/BioGRID) [PMID 35140242]; KLF16 (IntAct/BioGRID) [PMID 35140242]; KLF8 (IntAct/BioGRID) [PMID 35140242]; KLHL22 (BioGRID) [PMID 33961781]; KRT8 (BioGRID) [PMID 34079125]; LARP1B (BioGRID) [PMID 33961781]; LARP7 (BioGRID) [PMID 29845934]; LCA5 (IntAct/BioGRID) [PMID 26638075]; LINC02910 (BioGRID) [PMID 33961781]; LONP1 (BioGRID) [PMID 33961781].
MAP7 interacts with LOXL4 (BioGRID) [PMID 33961781]; LRP2 (BioGRID) [PMID 33961781]; MAP1B (BioGRID) [PMID 35777956]; MAP7D3 (BioGRID) [PMID 33961781]; MAPRE1 (BioGRID) [PMID 34079125]; MAPRE3 (BioGRID) [PMID 34079125]; MAPT (IntAct) [PMID 35063084]; MARK3 (BioGRID) [PMID 29089450]; MED23 (IntAct/BioGRID) [PMID 25281560]; MEPCE (BioGRID) [PMID 29845934]; MMADHC (BioGRID) [PMID 33961781]; MOV10 (BioGRID) [PMID 33961781]; MRE11 (BioGRID) [PMID 22863883]; MRFAP1L1 (BioGRID) [PMID 33961781]; MTCL2 (BioGRID) [PMID 33961781]; MTERF3 (BioGRID) [PMID 33961781]; MVP (BioGRID) [PMID 33961781]; MYC (BioGRID) [PMID 35013218]; MYCN (BioGRID) [PMID 35013218]; NBR1 (BioGRID) [PMID 33961781]; NEFL (BioGRID) [PMID 33961781]; NEFM (BioGRID) [PMID 33961781]; NEURL4 (BioGRID) [PMID 33961781]; NGRN (BioGRID) [PMID 33961781]; NSUN5P1 (BioGRID) [PMID 33961781].
MAP7 interacts with NUP62CL (BioGRID) [PMID 33961781]; OBI1 (BioGRID) [PMID 24778252]; OTX2 (BioGRID) [PMID 33961781]; PABPC4L (BioGRID) [PMID 33961781]; PARP4 (BioGRID) [PMID 33961781]; PASK (BioGRID) [PMID 24778252]; PCBD1 (IntAct) [PMID 20195357]; PCDH20 (IntAct/BioGRID) [PMID 28514442]; PCDHA4 (IntAct/BioGRID) [PMID 28514442]; PCDHB11 (IntAct/BioGRID) [PMID 28514442]; PCDHGA5 (IntAct/BioGRID) [PMID 28514442]; PCM1 (BioGRID) [PMID 33961781]; PDGFRB (BIND) [PMID 15889147]; PHLPP1 (BioGRID) [PMID 33397691]; PIAS1 (BioGRID) [PMID 34537242]; PIPSL (BioGRID) [PMID 33961781]; PLEKHA4 (BioGRID) [PMID 31091453]; PLEKHG7 (BioGRID) [PMID 33961781]; PNMA1 (BioGRID) [PMID 33961781]; PNMA2 (BioGRID) [PMID 33961781]; POT1 (IntAct/BioGRID) [PMID 21044950]; PPHLN1 (BioGRID) [PMID 33961781]; PPP2CB (IntAct/BioGRID) [PMID 26496610]; PPP2R2B (IntAct) [PMID 19156129]; PPP3CC (BioGRID) [PMID 33961781].
MAP7 interacts with PPP4R1 (IntAct/BioGRID) [PMID 26496610, 33961781]; PRC1 (BioGRID) [PMID 31586073]; PRG2 (BioGRID) [PMID 33961781]; PRKACA (BioGRID) [PMID 33957083]; PRMT1 (BioGRID) [PMID 34728620]; PROSER1 (BioGRID) [PMID 33961781]; PSENEN (BioGRID) [PMID 33961781]; PSME3 (BioGRID) [PMID 35271311]; PTCD1 (BioGRID) [PMID 33961781]; PYCR3 (BioGRID) [PMID 33961781]; RBM28 (BioGRID) [PMID 33961781]; RBM45 (BioGRID) [PMID 33961781]; RC3H1 (BioGRID) [PMID 26170170, 32446391]; RCBTB2 (BioGRID) [PMID 33961781]; RECQL (BioGRID) [PMID 22863883]; RET (BioGRID) [PMID 33961781]; RPL15 (BioGRID) [PMID 33961781]; RPL26L1 (BioGRID) [PMID 33961781]; RPUSD4 (BioGRID) [PMID 33961781]; S100B (BioGRID) [PMID 33961781]; SAV1 (BioGRID) [PMID 33961781]; SBF1 (BioGRID) [PMID 33961781]; SEC16A (IntAct/BioGRID) [PMID 26496610]; SERBP1 (BioGRID) [PMID 34079125]; SERF2 (BioGRID) [PMID 33961781].
MAP7 interacts with SERPINB8 (BioGRID) [PMID 33961781]; SF3B3 (BioGRID) [PMID 33961781]; SH3KBP1 (BioGRID) [PMID 19531213]; SNX17 (BioGRID) [PMID 33961781]; SOHLH1 (BioGRID) [PMID 33961781]; SPICE1 (IntAct/BioGRID) [PMID 26638075]; SQSTM1 (BioGRID) [PMID 33545068]; SRPK2 (BioGRID) [PMID 26167880]; SRRM1 (BioGRID) [PMID 33961781]; SRSF1 (BioGRID) [PMID 33961781]; SSBP1 (BioGRID) [PMID 33961781]; STAG2 (BioGRID) [PMID 31010829]; STK40 (BioGRID) [PMID 28089446]; STXBP2 (BioGRID) [PMID 35831314]; SUGP2 (BioGRID) [PMID 33961781]; SULT1C4 (BioGRID) [PMID 33961781]; TAX1BP1 (BioGRID) [PMID 33545068]; TBK1 (BioGRID) [PMID 37506885]; TEP1 (BioGRID) [PMID 33961781]; TERF1 (IntAct/BioGRID) [PMID 21044950]; TGOLN2 (BioGRID) [PMID 35696571]; TNPO1 (BioGRID) [PMID 33961781]; TNPO2 (BioGRID) [PMID 33961781]; TNPO3 (BioGRID) [PMID 33961781]; TOP3A (BioGRID) [PMID 33961781].
MAP7 interacts with TRIM25 (BioGRID) [PMID 29117863]; TRIM27 (BioGRID) [PMID 33961781]; TRIM36 (BioGRID) [PMID 34079125]; TRIM66 (BioGRID) [PMID 31753913]; TRPV4 (BioGRID/HPRD) [PMID 14517216]; TRUB2 (BioGRID) [PMID 33961781]; TUBA1A (IntAct/BioGRID) [PMID 27291054, 34079125]; TUBA4A (BioGRID) [PMID 34079125]; TUBA8 (BioGRID) [PMID 33961781]; TUBB3 (IntAct) [PMID 27291054]; TUBB4B (BioGRID) [PMID 35271311]; TWNK (BioGRID) [PMID 33961781]; UPF1 (BioGRID) [PMID 33961781]; VIRMA (BioGRID) [PMID 29507755]; VPS26A (BioGRID) [PMID 33961781]; VPS35L (BioGRID) [PMID 33961781]; WDR11 (BioGRID) [PMID 33961781]; XPO7 (BioGRID) [PMID 33961781]; YARS2 (BioGRID) [PMID 33961781]; YBX3 (BioGRID) [PMID 22863883]; YTHDC2 (BioGRID) [PMID 33961781]; YWHAB (IntAct/BioGRID) [PMID 36931259]; YWHAE (IntAct/BioGRID) [PMID 36931259]; YWHAG (IntAct/BioGRID) [PMID 28514442, 33961781, 35271311, 36931259]; YWHAH (IntAct/BioGRID) [PMID 36931259].
MAP7 interacts with YWHAQ (IntAct/BioGRID) [PMID 36931259]; YWHAZ (IntAct/BioGRID) [PMID 36931259]; ZBTB1 (BioGRID) [PMID 33961781]; ZBTB38 (BioGRID) [PMID 29490077]; ZNF114 (IntAct/BioGRID) [PMID 32296183]; ZNRD2 (IntAct/BioGRID) [PMID 28514442, 33961781].